Set: amyloid precursor protein metabolic process
Species: Homo sapiens
Database: Harmonizome dataset GO Biological Process Annotations 2023
Description: The chemical reactions and pathways involving amyloid precursor protein (APP), the precursor of beta-amyloid, a glycoprotein associated with Alzheimer's disease. (Gene Ontology, GO_0042982)
Link: http://amigo.geneontology.org/amigo/term/GO_0042982
Set type: biological process
Association: gene-biological process associations from curated gene annotations
Measurement: association by literature curation

Genes (18):
- ABCG1 (ATP binding cassette subfamily G member 1)
- ACHE (acetylcholinesterase (Yt blood group))
- ADAM10 (ADAM metallopeptidase domain 10)
- ADAM17 (ADAM metallopeptidase domain 17)
- ADAM19 (ADAM metallopeptidase domain 19)
- APH1A (aph-1A gamma-secretase subunit)
- APH1B (aph-1B gamma-secretase subunit)
- APOE (apolipoprotein E)
- BACE1 (beta-secretase 1)
- CLN3 (CLN3 lysosomal/endosomal transmembrane protein, battenin)
- KLK6 (kallikrein related peptidase 6)
- LDLRAP1 (low density lipoprotein receptor adaptor protein 1)
- NCSTN (nicastrin)
- NSG1 (neuronal vesicle trafficking associated 1)
- PSEN1 (presenilin 1)
- PSEN2 (presenilin 2)
- PSENEN (presenilin enhancer, gamma-secretase subunit)
- TMCC2 (transmembrane and coiled-coil domain family 2)
